# GO0032092 positive regulation of protein binding

Organism: Rattus norvegicus
Source: miEAA, miRWalk GO mature

microRNAs (1):
- rno-miR-1-3p
